Pathway: altered surfactant homeostasis pathway
Species: Homo sapiens
Database: Rat Genome Database Pathway Ontology annotations
Description: A surfactant homeostatic pathway that deviates from what its normal course should be. Mutations in surfactant proteins and in ABCA3 - a member of the ABC transporters have been implicated in the altered pathway and associated with conditions such as Respiratory Distress Syndrome (RDS) in newborns and lung diseases in infants.
Identifier: PW:0000424
Parent terms: is a altered homeostasis pathway; is a surfactant homeostasis pathway
Evidence codes: TAS traceable author statement

Genes annotated directly (1):
- ABCA3 (ATP binding cassette subfamily A member 3): TAS PMID:15985750
